GO term: regulation of terminal button organization
Species: Mus musculus
Database: Gene Ontology annotations
Description: Any process that modulates the frequency, rate or extent of terminal button organization.
Identifier: GO:2000331
Synonyms: regulation of bouton organization; regulation of presynaptic bouton organization; regulation of synaptic bouton organization; regulation of terminal bouton organization; regulation of terminal button organisation
Parent terms: is a regulation of presynapse organization
Regulates: regulates terminal button organization
Aspect: biological process
Evidence codes: IEA electronic annotation; IMP mutant phenotype; ISO sequence orthology

Genes annotated directly (4):
- Nlgn3 (neuroligin 3): involved in, IMP PMID:21808020; IMP (occurs in CA1 field of hippocampus; occurs in hippocampal neuron) PMID:21808020
- Picalm (phosphatidylinositol binding clathrin assembly protein): involved in, ISO
- Snap91 (synaptosomal-associated protein 91): involved in, ISO
- Vps35 (VPS35 retromer complex component): involved in, IEA; ISO
